monocyte extravasation
Gallus gallus, Gene Ontology annotations

The migration of a monocyte from the blood vessels into the surrounding tissue.

Identifier: GO:0035696
Parent terms: is a cellular extravasation; is a mononuclear cell migration; is a myeloid leukocyte migration
Aspect: biological process
Evidence codes: IEA electronic annotation

Genes annotated directly (1):
- PECAM1 (platelet and endothelial cell adhesion molecule 1): involved in, IEA
